Birt-Hogg-Dubé syndrome
Homo sapiens, Orphanet rare diseases and associated genes

A rare inherited cancer-predisposing syndrome characterized by skin lesions, benign and malignant kidney tumors, and pulmonary cysts that may be associated with pneumothorax.

Identifier: ORPHA:122
Parent terms: is a Genetic skin tumor or hamartoma; is a Inherited renal cancer-predisposing syndrome; is a Rare genetic respiratory disease; is a Ciliopathy; is a Primary interstitial lung disease specific to adulthood; is a Rare skin tumor or hamartoma

Associated genes (2):
- PRDM10 (PR/SET domain 10): disease-causing germline mutation(s), PMID:37331486
- FLCN (folliculin): disease-causing germline mutation(s), PMID:20301695
